Organism: Homo sapiens
Source: Harmonizome dataset TISSUES Text-mining Tissue Protein Expression Evidence Scores
Set type: tissue
Association: protein-tissue associations from automated text-mining of biomedical literature
Measurement: association by text-mining

Genes (241):
CD83 CD86 CD80 CD40 CD209 CD4 CSF2 CCR7 CD40LG TLR4 TLR3 IL4 CCL19 MRC1 CCR5 TLR2 CD276 ICAM3 TNF IFNA1 TRIM16 TLR7 CCL21 CXCL10 MAGEA3
IDO1 IL1B TLR8 IRF3 CCL22 CD1C ICAM1 CD1D LMNA CD1B HLA-A PPAN-P2RY11 P2RY11 HLA-B FOXP3 HLA-C CCL17 LAG3 PMEL CLEC4M IL10 IFNL1 DCT CCL5 CD34
CCL13 CCR2 APOBEC3G RIGI CCL3 IL23A DCAF1 CCL2 CLECL1 ITGAM CCL20 NOD2 CCR1 STAT1 CLEC2D TLR9 SAMHD1 HLA-DQB2 BTN2A1 HLA-DRB1 CLEC4G CD81 XCR1 ANXA4 MLANA
XCL1 ADAM22 LAMP3 NFKBIA THNSL2 CCR8 MBL2 MYD88 NELFCD IFNL2 CD69 TFDP3 PLSCR4 IFNB1 HLA-DMA TNFSF4 TLR1 UNC93B1 MDC1 TICAM1 RAET1G PILRA CTLA4 SIGLEC9 LAIR2
IL12B LY75 FPR3 EVI2B SLAMF8 RELB CD200R1 CD163 CMKLR1 HRH4 STAT3 LY96 LILRB1 CCL4 TGFB1 DNAJC28 PPCDC KLRB1 LGALS9 HNRNPR PASD1 BST2 IL16 CD70 CUL4A
FCAMR TIMD4 SCARB1 CD207 RBBP5 TAT LAIR1 CXCL14 TBX21 SOCS1 ATP5MC1 ST8SIA4 C1QBP IL15RA SFTPD CCL23 SPG7 ATAD2 RUNX3 IL13 ITGAL EHF CD33 CLEC4C SCARB2
PRF1 IRF7 MREG TYR OSTC OS9 CXCR3 HLA-DRB4 CLEC7A IL31 CD36 TLR6 IL10RA C5AR1 CSF2RA CCR6 CLTA RBBP7 TLR5 ICOSLG HLA-G SSX2IP OASL SNRPD2 TMEM11
SLA NBPF8 SLC44A1 IL6 PPARG IRF1 TYROBP IL7R SLAMF1 SIGMAR1 IL2 CD58 CD19 SLC35G5 SOCS2 NCAM1 KLRK1 MAPK14 HLA-E STAT4 ANXA5 PDCD1LG2 TSGA10 IL10RB IL15
CCR3 PIGT GCLM RPL19 CCL18 CLCF1 CDKL5 FBXO8 CD68 PDCL GCOM1 CD63 CD14 RELA FCGR1A FCRL3 C3AR1 IL33 CXCL12 CRTAM NLRP3 IFNG CCL1 ACKR3 HSPD1
FCRL4 CALR CXCL8 LILRB4 HRH1 IRX2 XAGE1B NRP2 PTGER4 BAG6 SART1 RARRES2 IFNL3 CREBBP ITGA5 ADGRG1

Gene set: monocyte-derived dendritic cell
